Gene class: Elevated expression in prostate (tissue)
Species: Homo sapiens
Database: Human Protein Atlas

Genes (129):
- OPRK1 (opioid receptor kappa 1): (tissue enhanced, 1.5 nTPM)
- TMSB15A (thymosin beta 15A): (tissue enhanced, 14.8 nTPM)
- CHRM1 (cholinergic receptor muscarinic 1): (group enriched, 27.8 nTPM)
- HOXA13 (homeobox A13): (tissue enhanced, 20.9 nTPM)
- KLK3 (kallikrein related peptidase 3): (tissue enriched, 7518.2 nTPM)
- HOXD13 (homeobox D13): (group enriched, 9.0 nTPM)
- PLA2G4D (phospholipase A2 group IVD): (group enriched, 17.9 nTPM)
- H2AC18 (H2A clustered histone 18): (tissue enhanced, 54.7 nTPM)
- FOXA1 (forkhead box A1): (tissue enhanced, 70.2 nTPM)
- POTEI (POTE ankyrin domain family member I): (group enriched, 2.4 nTPM)
- TRGJ2 (T cell receptor gamma joining 2): (group enriched, 46.2 nTPM)
- SLC30A4 (solute carrier family 30 member 4): (tissue enriched, 37.4 nTPM)
- GLIS1 (GLIS family zinc finger 1): (tissue enhanced, 7.7 nTPM)
- MESP1 (mesoderm posterior bHLH transcription factor 1): (tissue enhanced, 21.4 nTPM)
- PRAC2 (PRAC2 small nuclear protein): (group enriched, 13.4 nTPM)
- CHRNA2 (cholinergic receptor nicotinic alpha 2 subunit): (tissue enriched, 27.3 nTPM)
- MLPH (melanophilin): (tissue enhanced, 133.3 nTPM)
- WNT5B (Wnt family member 5B): (tissue enhanced, 31.6 nTPM)
- TTC6 (tetratricopeptide repeat domain 6): (tissue enhanced, 6.1 nTPM)
- TBX4 (T-box transcription factor 4): (tissue enhanced, 8.4 nTPM)
- FOLH1 (folate hydrolase 1): (tissue enhanced, 71.4 nTPM)
- TRPM8 (transient receptor potential cation channel subfamily M member 8): (group enriched, 75.4 nTPM)
- SERPINB11 (serpin family B member 11): (tissue enhanced, 30.5 nTPM)
- KCNH6 (potassium voltage-gated channel subfamily H member 6): (tissue enhanced, 3.9 nTPM)
- DNAH8 (dynein axonemal heavy chain 8): (tissue enhanced, 2.0 nTPM)
- EYA1 (EYA transcriptional coactivator and phosphatase 1): (tissue enhanced, 11.3 nTPM)
- H2BC7 (H2B clustered histone 7): (tissue enhanced, 8.0 nTPM)
- TRGJ1 (T cell receptor gamma joining 1): (group enriched, 46.2 nTPM)
- ENSG00000282988: (tissue enhanced, 4.1 nTPM)
- COL9A1 (collagen type IX alpha 1 chain): (tissue enhanced, 10.8 nTPM)
- SPOCK3 (SPARC (osteonectin), cwcv and kazal like domains proteoglycan 3): (tissue enhanced, 69.3 nTPM)
- SALL3 (spalt like transcription factor 3): (group enriched, 5.2 nTPM)
- TRGV8 (T cell receptor gamma variable 8): (tissue enhanced, 4.6 nTPM)
- APELA (apelin receptor early endogenous ligand): (tissue enhanced, 4.0 nTPM)
- VSTM2A (V-set and transmembrane domain containing 2A): (tissue enhanced, 9.1 nTPM)
- MKX (mohawk homeobox): (tissue enhanced, 14.7 nTPM)
- H3C14 (H3 clustered histone 14): (tissue enhanced, 1.7 nTPM)
- CPNE4 (copine 4): (group enriched, 24.6 nTPM)
- SLC15A2 (solute carrier family 15 member 2): (tissue enhanced, 37.3 nTPM)
- TMPRSS2 (transmembrane serine protease 2): (tissue enhanced, 263.4 nTPM)
- TMEM121B (transmembrane protein 121B): (tissue enhanced, 6.2 nTPM)
- CDH26 (cadherin 26): (tissue enhanced, 7.5 nTPM)
- GCNT2 (glucosaminyl (N-acetyl) transferase 2 (I blood group)): (tissue enhanced, 13.7 nTPM)
- UPK3A (uroplakin 3A): (group enriched, 20.9 nTPM)
- ABCC4 (ATP binding cassette subfamily C member 4 (PEL blood group)): (tissue enhanced, 38.7 nTPM)
- NCAPD3 (non-SMC condensin II complex subunit D3): (group enriched, 52.6 nTPM)
- ENSG00000289791: (tissue enhanced, 1.1 nTPM)
- POTEM (POTE ankyrin domain family member M): (group enriched, 17.6 nTPM)
- RPS4Y2 (ribosomal protein S4 Y-linked 2): (group enriched, 1.8 nTPM)
- OR51E2 (olfactory receptor family 51 subfamily E member 2): (group enriched, 27.2 nTPM)
- P2RX2 (purinergic receptor P2X 2): (tissue enhanced, 14.1 nTPM)
- NPY (neuropeptide Y): (group enriched, 348.0 nTPM)
- TBL1Y (transducin beta like 1 Y-linked): (tissue enhanced, 2.7 nTPM)
- ISL2 (ISL LIM homeobox 2): (tissue enhanced, 2.3 nTPM)
- SYT7 (synaptotagmin 7): (tissue enhanced, 47.8 nTPM)
- SPDEF (SAM pointed domain containing ETS transcription factor): (tissue enhanced, 135.2 nTPM)
- EVX2 (even-skipped homeobox 2): (tissue enhanced, 1.2 nTPM)
- CPLX3 (complexin 3): (group enriched, 127.2 nTPM)
- EVX1 (even-skipped homeobox 1): (tissue enhanced, 3.8 nTPM)
- SLC44A4 (solute carrier family 44 member 4): (tissue enhanced, 80.5 nTPM)
- RCAN3 (regulator of calcineurin 3): (tissue enhanced, 31.7 nTPM)
- ZNF613 (zinc finger protein 613): (tissue enhanced, 18.2 nTPM)
- NLGN4Y (neuroligin 4 Y-linked): (tissue enhanced, 5.7 nTPM)
- PABPC1L2B (poly(A) binding protein cytoplasmic 1 like 2B): (tissue enhanced, 2.0 nTPM)
- OR51E1 (olfactory receptor family 51 subfamily E member 1): (tissue enhanced, 6.2 nTPM)
- KLK2 (kallikrein related peptidase 2): (tissue enriched, 530.8 nTPM)
- RAB6D (RAB6D, member RAS oncogene family): (group enriched, 1.7 nTPM)
- SMIM41 (small integral membrane protein 41): (tissue enhanced, 6.7 nTPM)
- SMIM31 (small integral membrane protein 31): (tissue enhanced, 10.3 nTPM)
- MYH3 (myosin heavy chain 3): (tissue enhanced, 27.1 nTPM)
- MSMB (microseminoprotein beta): (tissue enriched, 8771.6 nTPM)
- CUX2 (cut like homeobox 2): (tissue enhanced, 10.7 nTPM)
- AMD1 (adenosylmethionine decarboxylase 1): (tissue enhanced, 190.4 nTPM)
- TGM4 (transglutaminase 4): (tissue enriched, 767.7 nTPM)
- DLK2 (delta like non-canonical Notch ligand 2): (tissue enhanced, 12.4 nTPM)
- TRGJP2 (T cell receptor gamma joining P2): (tissue enhanced, 30.6 nTPM)
- H2AC8 (H2A clustered histone 8): (tissue enhanced, 32.7 nTPM)
- GLB1L3 (galactosidase beta 1 like 3): (tissue enhanced, 7.5 nTPM)
- ACP3 (acid phosphatase 3): (tissue enriched, 3409.5 nTPM)
- RDH11 (retinol dehydrogenase 11): (tissue enhanced, 546.2 nTPM)
- POTEH (POTE ankyrin domain family member H): (tissue enhanced, 1.5 nTPM)
- HOXB13 (homeobox B13): (group enriched, 77.3 nTPM)
- ALDH1A3 (aldehyde dehydrogenase 1 family member A3): (tissue enhanced, 126.3 nTPM)
- MUC4 (mucin 4, cell surface associated): (tissue enhanced, 14.6 nTPM)
- CPA6 (carboxypeptidase A6): (tissue enhanced, 2.6 nTPM)
- PRIM2 (DNA primase subunit 2): (tissue enhanced, 30.3 nTPM)
- TRGV9 (T cell receptor gamma variable 9): (tissue enhanced, 5.1 nTPM)
- CREB3L4 (cAMP responsive element binding protein 3 like 4): (tissue enhanced, 99.7 nTPM)
- SP8 (Sp8 transcription factor): (tissue enriched, 6.0 nTPM)
- KLK4 (kallikrein related peptidase 4): (tissue enriched, 260.1 nTPM)
- PRDM8 (PR/SET domain 8): (tissue enhanced, 25.1 nTPM)
- ZNF761 (zinc finger protein 761): (tissue enriched, 69.3 nTPM)
- STEAP2 (STEAP2 metalloreductase): (tissue enriched, 119.9 nTPM)
- NKX3-1 (NK3 homeobox 1): (tissue enriched, 284.6 nTPM)
- LMAN1L (lectin, mannose binding 1 like): (group enriched, 57.2 nTPM)
- TMEFF2 (transmembrane protein with EGF like and two follistatin like domains 2): (tissue enhanced, 34.3 nTPM)
- ZNF816-ZNF321P (ZNF816-ZNF321P readthrough): (tissue enhanced, 1.7 nTPM)
- TRPV6 (transient receptor potential cation channel subfamily V member 6): (tissue enhanced, 22.1 nTPM)
- TRGC1 (T cell receptor gamma constant 1): (group enriched, 39.3 nTPM)
- STEAP1 (STEAP family member 1): (tissue enhanced, 78.6 nTPM)
- FEV (FEV transcription factor, ETS family member): (tissue enhanced, 3.0 nTPM)
- GABRG3 (gamma-aminobutyric acid type A receptor subunit gamma3): (tissue enhanced, 6.2 nTPM)
- CWH43 (cell wall biogenesis 43 C-terminal homolog): (tissue enhanced, 40.2 nTPM)
- PRKG2 (protein kinase cGMP-dependent 2): (tissue enhanced, 9.3 nTPM)
- PRAC1 (PRAC1 small nuclear protein): (group enriched, 103.8 nTPM)
- SLC45A3 (solute carrier family 45 member 3): (tissue enriched, 288.1 nTPM)
- SRD5A2 (steroid 5 alpha-reductase 2): (group enriched, 15.7 nTPM)
- NEFH (neurofilament heavy chain): (group enriched, 230.9 nTPM)
- RFPL2 (ret finger protein like 2): (group enriched, 3.4 nTPM)
- DPP4 (dipeptidyl peptidase 4): (tissue enhanced, 100.7 nTPM)
- NTF4 (neurotrophin 4): (tissue enhanced, 19.7 nTPM)
- UNC5D (unc-5 netrin receptor D): (tissue enhanced, 4.5 nTPM)
- BMPR1B (bone morphogenetic protein receptor type 1B): (tissue enhanced, 21.0 nTPM)
- SLC14A1 (solute carrier family 14 member 1 (Kidd blood group)): (tissue enhanced, 73.4 nTPM)
- BEND4 (BEN domain containing 4): (tissue enhanced, 2.9 nTPM)
- GCSAML (germinal center associated signaling and motility like): (tissue enhanced, 5.1 nTPM)
- PI15 (peptidase inhibitor 15): (tissue enhanced, 29.1 nTPM)
- EPHA3 (EPH receptor A3): (tissue enhanced, 29.5 nTPM)
- ARG2 (arginase 2): (tissue enhanced, 101.8 nTPM)
- PERCC1 (proline and glutamate rich with coiled coil 1): (tissue enhanced, 1.7 nTPM)
- TRGC2 (T cell receptor gamma constant 2): (tissue enhanced, 21.4 nTPM)
- RAB3B (RAB3B, member RAS oncogene family): (tissue enhanced, 10.3 nTPM)
- ALOX15B (arachidonate 15-lipoxygenase type B): (tissue enhanced, 68.6 nTPM)
- ANO7 (anoctamin 7): (group enriched, 66.6 nTPM)
- WNK4 (WNK lysine deficient protein kinase 4): (tissue enhanced, 13.8 nTPM)
- TARP (TCR gamma alternate reading frame protein): (group enriched, 153.6 nTPM)
- PCDH10 (protocadherin 10): (group enriched, 10.0 nTPM)
- SHROOM1 (shroom family member 1): (tissue enhanced, 67.3 nTPM)
- RLN1 (relaxin 1): (tissue enriched, 22.0 nTPM)
